acquired angioedema
Caenorhabditis elegans, Alliance of Genome Resources disease annotations

An angioedema that is characterized by an acquired deficiency of (C1-INH) caused by either consumption or inactivation.

Identifier: DOID:0080941
Synonyms: AEACEI; angioedema induced by ACE inhibitors
Parent terms: is a angioedema
Evidence codes: IEA electronic annotation

Associated genes (2):
- app-1 (Xaa-Pro aminopeptidase app-1): implicated via orthology, IEA based on XPNPEP2 (Hsa)
- pid-5 (Protein pid-5): implicated via orthology, IEA based on XPNPEP2 (Hsa)
